PMC5012964 F2
Homo sapiens, Enrichr library PFOCR Pathways 2023

Study: PMC5012964
Set type: genes read from a pathway figure of a published paper
Resource: https://pfocr.wikipathways.org/

Genes (9):
BMP2, BMP4, BMP7, FGF10, FGF8, HOXA13, HOXD13, SHH, WNT5A
